Disease: autosomal dominant hypophosphatemic rickets
Species: Xenopus tropicalis
Database: Alliance of Genome Resources disease annotations
Description: A rickets characterized by low levels of serum phosphate and elevated levels of ALP and phosphaturia and that has material basis in autosomal dominant inheritance.
Identifier: DOID:0050948
Synonyms: ADHR; autosomal dominant hypophosphatemia; hypophosphatemic rickets, dominant; vitamin D-resistant rickets, autosomal dominant
Parent terms: is a autosomal dominant disease; is a Familial Hypophosphatemic Rickets
Evidence codes: IEA electronic annotation

Associated genes (2):
- fgf23 (fibroblast growth factor 23, gene 1): implicated via orthology, IEA based on FGF23 (Hsa), Fgf23 (Mmu)
- fgf23.2 (fibroblast growth factor 23, gene 2): implicated via orthology, IEA based on FGF23 (Hsa), Fgf23 (Mmu)
